Organism: Homo sapiens
Source: ChEA3 tissue library, brain
Content: genes co-expressed with the factor in samples of this tissue

Co-expressed genes (300):
LDHAL6CP, HTN1, CFAP69, RP11-153M7.3, EPPIN, REXO1L1P, RIMKLB, AP002962.1, TECRL, RP11-749H20.3, ASTN2, REV3L, ANKRD10, CYSLTR1, C6orf62, CHD9, PARP15, TIGD1, ZNF471, DPYSL2, POGZ, SRGAP2C, AKR1B15, HMGB1, ZC3H11D,
NXNL2, WSB1, SPATA6L, OPHN1, MORC4, CSNK1A1, DDX5, TPH2, ZSCAN30, HTRA4, POTEC, RDH16, PTPRZ1, TCAF2, FAM171B, POU5F2, TRAPPC3L, SEPTIN7, RP1-76C18.1, KCNE4, SF3B1, TMEM212, SLC35F1, HTN3, C3orf70,
SFT2D2, FRK, STMN1, EFCAB3, DELEC1, RPAP2, XAF1, SRSF6, LINC02898, PCMTD2, GCSAML, PATE4, IGFL4, AL023806.1, ASB4, ZNF519, ADH4, LCLAT1, SLFN12L, ZNF195, ALPK1, CCND2, APOL4, TCF4, WFDC11,
NPAP1, FAM241A, RP11-460G11.2, ATP10B, WDPCP, ACSM2A, MIPOL1, PPIP5K2, IGDCC4, DYNAP, FSIP2, ARHGAP15, TFPI, EFCAB6, PDE6A, SREK1, CASP2, ABCC9, BAZ2B, ETNK1, SNRPGP10, RP11-484L7.2, MCTP2, ABO, SEMA6D,
CLN5, MAP3K1, SHISA9, WTAP, CREB5, MORF4L1, ANKRD36C, TMEM182, RP11-572P18.1, AC024560.3, FCRL5, CTD-2554C21.2, CFLAR, PNISR, ASB3, RBM6, KLRD1, MARCKS, NPIPA7, ORC4, EYS, ADNP, SLC22A25, CACNB2, CCDC82,
TLK1, PRKD3, B3GALT1, GADL1, ACOT11, RANBP17, CLK1, DMTF1, RP11-453N18.1, ANKRD20A19P, PTEN, CAPS2, SLC5A1, UBA6, EPB41L4A, ANKRD36, KMT2E, KIR3DX1, H3-3B, RP4-635E18.9, GPR137C, PUS7L, HAT1, EFHC1, AASDH,
MCOLN3, ACSM2B, VDAC3, GNAI3, TIA1, PHIP, ADRB3, THOC2, INTU, KYNU, SCART1, RASEF, THUMPD1, CNTNAP3B, CLEC4E, SULT1B1, ZFP90, ZNF292, CCDC66, NPIPA5, GLCCI1, ABCA13, ANKLE1, BNIP3L, CCDC122,
VNN3P, RP11-568K15.1, ZMAT1, PDS5B, SRGAP2B, PON2, PCMTD1, PCDHA4, RBPJ, C4BPB, FAM76A, ZNF286A, UGGT2, ODF2L, PLEKHH2, AC008565.1, SNTG1, SHC4, HSD17B2, MYLK3, PPP1R12A, GOLGA2P11, MDM4, CSPP1, ZNF638,
SRSF3, IQCF3, CSTF1, CFAP54, ZFYVE16, SULT1C5P, FRYL, KCNE1, CEP162, PSMC6, NOSTRIN, EIF4E, TCF12, DDX3Y, RP11-307A17.2, RP11-526A4.1, KLF8, XX-CR54.1, PGGT1B, HSPE1-MOB4, FAM231D, SOX4, SDCBP, ATOSA, CDC42BPA,
ZNF816, ZNF518B, JMJD1C, ADAMTS3, FAM110B, LDHB, MARCHF7, N4BP2L2, HAAO, RP11-428G5.7, CALM2, ARID2, PUM2, TUBA1A, SEMA5A, TOGARAM2, OGT, ZNF577, MTSS1, ANKRD36BP2, TSC22D2, DDX3X, IGSF11, MYORG, WDR19,
RP11-536C10.3, TMEM154, CASP8AP2, RFTN2, ABCA9, DCLRE1C, F2RL3, RP11-455G16.1, ALG10B, CTCFL, CLK4, IYD, MTPAP, MMS22L, ARID4A, ZMYM2, ZNF621, TOR1AIP2, MAB21L3, BRCA2, NPAT, ASCC1, ARID1B, NFIA, AMD1P4,
PAXBP1, ZNF493, ZDHHC15, TMEM33, ASPA, PDIK1L, SPTLC3, ACTR6, FBXO15, RPS4XP5, PTGR3, SLC22A16, FAM228B, LILRB4, NIBAN3, PPP1CB, DCX, TEX35, ATP9B, RP11-74M13.4, BMS1P1, ZEB1, C4orf36, TENT2, TMCC1

Transcription factor: ZNF83 (zinc finger protein 83)
